GDF11
Homo sapiens, miEAA, miRTarBase mature

microRNAs (52):
hsa-miR-302c-3p hsa-miR-193b-3p hsa-miR-519a-3p hsa-miR-519d-3p hsa-miR-520d-3p hsa-miR-17-5p hsa-miR-519c-3p hsa-miR-4796-3p hsa-miR-423-5p hsa-miR-1913 hsa-miR-302b-3p hsa-miR-4313 hsa-miR-520c-3p hsa-miR-302e hsa-let-7b-5p hsa-miR-26b-5p hsa-miR-18a-3p hsa-miR-8485 hsa-miR-452-3p hsa-miR-520a-3p hsa-miR-3926 hsa-miR-302d-3p hsa-miR-4760-3p hsa-miR-4716-3p hsa-miR-3190-5p
hsa-miR-6834-3p hsa-miR-371b-3p hsa-miR-5590-3p hsa-miR-302a-3p hsa-miR-6794-5p hsa-miR-193a-3p hsa-miR-324-3p hsa-miR-520b-3p hsa-miR-6756-3p hsa-miR-372-3p hsa-miR-548s hsa-miR-3127-3p hsa-miR-548ah-5p hsa-miR-142-5p hsa-miR-106b-5p hsa-miR-3934-3p hsa-miR-106a-5p hsa-miR-3609 hsa-miR-20a-5p hsa-miR-526b-3p hsa-miR-615-3p hsa-miR-519b-3p hsa-miR-520e-3p hsa-miR-93-5p hsa-miR-20b-5p
hsa-miR-373-3p hsa-miR-3912-5p
